Organism: Xenopus laevis
Source: Xenbase phenotype annotations

Genes whose perturbation gives this phenotype (2):
- wnt2.L (Wnt family member 2 L homeolog): morpholino injection PMID:25156440
- wnt2.S (Wnt family member 2 S homeolog): morpholino injection PMID:25156440

Phenotype: abnormal development of lung
An abnormal development of the lung.
Identifier: XPO:0132902
